Factor: NFE2 (nuclear factor, erythroid 2)
Organism: Homo sapiens
Source: GTRD 20.06 (part 5 of 9)
Method: at least one ChIP-seq meta-cluster of the factor in the promoter, -1000 to +100 bp from the transcription start site

Bound genes, continued:
ENSG00000255166, MRPS24, LIX1L-AS1, BBS12, LOC284798, TMCC1-DT, LINC01116, LOC124904890, DNAJB9, ENSG00000181222, IGHVII-49-1, GTF2IP4, RPL3P11, LOC100419928, RALGAPA2, ENSG00000225039, ENSG00000167459, TLE5, EXOSC1, CCDC183, LINC02724, BTLA, AC099518.6, PRKG1-AS1, CTNNA1-AS1,
GOLGA8A, ZNF134, CALHM5, RBM41, FLJ33534, TBC1D22A, RPL23AP7, VPS35L, ADCY7, STRAP, CYB5R5, GPT, ENSG00000245694, NFE2, ARMCX3, VSIG2, PKN3, PINK1, MISFA, ENSG00000177337, MIR7854, MTFR2, PDE8A, ENSG00000259577, SLC45A4,
DENND2B, ZNF91, LGI4, DLEC1, ALDH1B1, FHIT, RPSA, RPA3, ZNF33B, ENSG00000267409, ABCC3, ENSG00000259003, ANKRD55, AC020922.4, MIR138-1, CLDN1, ZNF350, ENSG00000270889, LOC93429, ENSG00000228663, UNC119B, SLC35A3, ENSG00000255329, GASK1A, SACM1L,
PDGFD, ENPP7P7, MFSD8, ENSG00000225329, C2CD5, ENSG00000280227, CYP27B1, TBCB, KLHDC4, ENSG00000250243, CDADC1, GSPT1, RNF167, MIR548AL, ISG20, PRDM9, SELENOH, S100A4, TMEM217, PRSS46P, CIAPIN1, NSRP1, MTUS2-AS2, ATP6V0E1P4, AC005972.1,
RHOT2, ENSG00000279212, NUDT16-DT, ENSG00000250538, RAB11B-AS1, EYS, ENTREP3, AC005355.1, ARMC9, TFAP2D, RCC1, PCDHGA5, MALT1-AS1, AC145285.6, AL118522.1, EPB41L5, RIGI, UFD1-AS1, AC006116.9, ENSG00000249887, AC087289.5, TARS3, GLOD4, UBOX5, LIM2,
E2F7, GID8, CYB5R3, RP1, KLHL31, ENSG00000265415, LMAN2L, MIR27A, ENSG00000223679, SNORD115-19, AL392046.1, RPL5P14, MIR4530, AC084781.1, TMC5, PHKB, ZBTB40, ENSG00000280852, L3MBTL1, LOC124903667, RNA5SP296, AL034376.2, IL33R, EPOR, C1orf56,
MKKS, ENSG00000258655, GABRB3, ENSG00000270008, MIR6854, PRANCR, SNAI3, EPS15, DEK, DNAAF6, AC111194.1, AVIL, FBXO48, NIT1, DYNLL2-DT, AL359636.1, CHFR, ENSG00000243193, ENSG00000227537, LINC01012, MIR3914-1, ROBO4, LINC01089, AC133065.1, HAUS5,
EFEMP1, CCDC47, ZNF107, ENSG00000248846, MRPL55, SCARNA13, MIR3936HG, MARK4, PARD3B, ENSG00000261793, MESTIT1, ITSN1, ENSG00000259929, TSNARE1, ZNF90, ENSG00000257953, ENSG00000238257, KLC1, P4HTM, ENSG00000231648, ST8SIA6, AC068790.6, SMG7-AS1, ENSG00000255992, TNS3,
ENSG00000159247, SHROOM3, KIF1C, ENSG00000258592, TMEM184A, PRPS1, ENKD1, AC020978.7, ENSG00000198923, NFIB, ZNF789, TNFRSF19, POFUT1, GSTM2, ARFGAP1, LOC124902828, CEP95, COX19, ZNF326, DENND6B, AC068473.5, CMC2, MIAT, AC008149.1, SCARNA17,
HOOK3, CLTA, ETFA, AL136141.1, ENSG00000266969, GABRG3, TCF7L1-IT1, AL390856.1, ENSG00000224505, P3R3URF-PIK3R3, MT-TL2, AC011726.3, ENSG00000269961, LINC02377, UGT1A9, PCYT1B, SYTL3, MCM8, LSM6, XPO7, PIP5K1B, LOC105369728, DPM1, ENSG00000237782, CALN1,
ENSG00000224063, ENSG00000250114, GALC, NAPB, ENSG00000279539, ZSWIM9, MIR3180-5, ENSG00000213667, PRR3, TLR6, MIR3680-1, ENSG00000200243, PDZD8, RAMAC, GPR108, NOL3, SNORD41, TIMM13, GNPTG, ENSG00000268751, CLEC3B, PBX1, ENSG00000176912, SARDH, SLC16A1,
CDCA2, FBXW5, ARHGAP21, KCNH1, SLC25A5-AS1, DYNC1I1, AL360181.4, TSPAN6, LARS2, HOMEZ, TRAPPC5, LINC02016, GOLGA4-AS1, ABCE1, ENSG00000279708, RNU5A-1, AC009055.2, LINC01485, PDGFA, LINC01586, ACOT13, COPS3, AL451085.1, LINC00567, CHKB-CPT1B,
SSR2, PCNX3, ENSG00000251151, FANCE, DDHD1, RIOX1, ENSG00000231160, ENSG00000261553, MIR145, SAMD8, ZNF396, AL359502.1, PNMA1, FKBP5, SLC7A10, TMEM41A, CIAO2A, AC064807.2, RN7SL418P, MIR7-3HG, SRSF6, ABHD16A, ENSG00000271853, ZNF704, TRAPPC2,
ENSG00000257303, ENSG00000267658, ENSG00000213400, ENSG00000265794, PPIB, ENSG00000272078, ENSG00000271857, AC015802.4, GRB14, AL691432.2, RNA5SP18, RN7SL44P, HMGN3, AL121987.1, ZNF549, IARS1, LINC01010, MYG1, ZNF628, ENSG00000248821, SQLE, XRCC6, PCBP4, ANKMY1, PRMT2,
DOK6, SEC61A1, HEATR5B, ENSG00000244676, LOC105371083, SIX3, ARF5, SLC41A3-AS1, OTUD6B-AS1, SGK2, TRIM62, AL450267.1, CRHR1, RHBDF2, AC002044.1, CTTN, CIB1, PRPF38A, AL121672.3, TRAC, ITGB1BP1, AP004609.1, EHD4, DIP2A-IT1, RADX,
ENSG00000258748, CCNF, ENSG00000283563, CBLL1-AS1, CKAP2-DT, AP1M2, SLC12A4, SLAMF1, H3C4, OSCAR, GPR146, EOLA2-DT, AL138762.1, ZNF770, RNU6-142P, TMEM259, AC092800.1, ENSG00000259669, TEX10, ICMT, PHLDA1, AC084871.1, LOC124904411, STAC, RPL30P5,
ATG2B, HMGA2-AS1, AL359792.1, RSPO1, AC104506.1, SLA, RNU6-42P, MELK, MYO1D, EEF1B2, ZNF775-AS1, RPL30, LCTL, APBB2, MRRF, MLC1, RNVU1-7, SSU72, MAPKBP1, ENSG00000255326, SLC17A3, APMAP, ENSG00000237193, RNU1-5P, AL135937.1,
UPF1, EVA1C, ANKS1A, COL1A2, NFKBIL1, URGCP, RIF1, AC112484.1, ENSG00000255121, GSK3A, ATP6V1G1P5, AL449266.1, ZFP3, CASP9, AC132872.2, ENSG00000220347, MTMR11, MRPS7, AP003419.3, LOC283683, ENSG00000231210, POLR1HASP, ENSG00000235945, KBTBD4, STAT5B,
LOC101928881, ATP2A2, RNF41, LOC101929269, MIR3657, ATP6V1E2, STEAP4, ARMC3, ENSG00000283147, MAP3K13, ENSG00000273297, RPL7P28, TSPAN33, LCNL1, ENSG00000240219, ENSG00000251438, COMMD6, TDRD12, MIR3681HG, PABPN1, ENSG00000227702, CRTC3-AS1, ABHD8, CORO2A, NUFIP2,
FMO4, MT-CO1, ENSG00000283396, ADAT1, SNRNP70, TMEM255A, ZNF646, ADRA1D, SCAMP3, ENSG00000263709, ZNF213, RHOV, AC107294.1, ENSG00000213560, ENSG00000227607, RRN3, ENSG00000105889, BMS1, BRAF, ENSG00000233529, PODXL, LGALS2, APP, ATP6V1G1, AL136439.1,
ENSG00000266718, RPS20P29, ENSG00000248334, OPN3, ENSG00000278987, AC100778.3, ACSS2, EMCN, FCER1G, SLAIN2, IZUMO4, AC103993.1, ADGRD1, CFAP68, ACD, ETV4, ENSG00000256672, BLACE, AL136099.1, CDC25A, DRC1, ARHGAP22, SLC17A8, GLRX2, SIGLEC16,
NEBL, YKT6, LINC02281, SLC25A34, CEP76, TMEM167B-DT, AC074050.2, DNPEP, ZNF48, RPS2P46, TSPAN8, ENSG00000267048, AC119396.1, ENSG00000239793, CSF1R, SNORA70D, AC010761.6, NMNAT1, ANO1, ESAM, SBDSP1, ENSG00000257408, BAZ2A, HSPG2, IRGQ,
KPNA6, ENSG00000267322, ENSG00000230953, MUCL1, ENSG00000250622, AC127496.5, LOC124901355, ENSG00000242759, PCK2, ARHGAP18, LINC02482, NEURL3, TTC21B, ENSG00000261431, MAPK8, ENSG00000222439, ZNF250, PRR11, AC006042.1, ENSG00000244039, ARHGEF4, ZNF280D, ZSCAN29, NCF2, ENSG00000257520,
GUSBP5, KICS2, SFXN3, LRRC63, CHCHD10, HLTF, PPA2, FANCL, SMAD1-AS1, AUH, ZNF699, ENSG00000272162, ITGAX, CDC40, NBEAL1, TIMM17B, BCL2, AC012306.2, ENSG00000232412, LGALS8-AS1, ENSG00000271099, RAC3, ENSG00000258881, METTL25B, ZNF610,
CAMTA2, BBC3, ZC3H12C, ETS1, ENSG00000278962, DECR1, B4GAT1-DT, LOC100420066, RHOBTB2-AS1, EGR2, RAB4B, ENSG00000236939, DONSON, MX2, LOC124900311, LRP11, RNU6-19P, SH3GL3, POGLUT1, PAK5, ENSG00000259144, C8orf44, COPE, SMG1, AL033384.1,
GMDS-DT, NPTN-IT1, UROD, PDYN-AS1, LBX1-AS1, AOAH-IT1, LEO1, ENSG00000242686, NME2, ENSG00000228918, LOC101927702, ZNF436, ENSG00000255045, MEF2C, ENSG00000235058, NHSL2, RWDD4, ENSG00000261574, ENSG00000274716, ENSG00000258658, LINC02563, NR2F6, HMBOX1, ESRP2, CKAP2LP1,
NDFIP2-AS1, OR7A19P, USO1, HBZ, ENSG00000261242, PLIN2, HOXD3, RNU6-971P, PABPC1L, SEC24C, ENSG00000267661, AC064836.3, MOSPD1, RNU6-914P, SFTPA2, ADAP1, ENSG00000176933, EVPL, JUNB, COL19A1, NSMCE4A, PTOV1, DHX38, POMGNT1, FAM181A-AS1,
ENSG00000234008, BMERB1, ENSG00000275673, UBP1, TBC1D19, IL6ST-DT, BCRP3, EEIG2, TM4SF19, RPEP6, MYDGF, TMEM198B, LNX1-AS1, MTND5P23, AL928654.2, AL592164.1, PRR13, AC026780.2, ENSG00000272916, JUP, POMGNT2, AC009303.3, AC138207.4, TMEM65, GLG1,
IARS2, AC091564.2, C5orf34, Z99943.1, DUSP2, SART1, EIF2A, AC007601.2, AQP1, SCN4A, LOC101927572, DZIP1, PRX, CKAP5, THYN1, BST2, SF1, AC104151.1, LINC01625, AL645608.7, CTDSP1, NAT14, ENSG00000255073, KLHDC10, STAB1,
TBC1D22A-AS1, ENSG00000278862, NEK2, WDR37, PLPPR2, KAT14, CTAGE11P, STK4-DT, RIC8B, PYURF, LOC105369306, AC008945.1, ENSG00000254854, ENSG00000248996, B3GNT2, MINPP1, ENSG00000271437, EDN1, ENSG00000267129, ENSG00000234627, AC027243.1, RNF139-DT, ZNF556, C12orf76, LINC00958,
TMEM184B, CEACAM3, CHMP4B, ST3GAL5, UTP23, URGCP-MRPS24, OFD1, GAS6, ENSG00000256030, TET3, MIR3158-2, ORAI2, ENSG00000229875, AC026124.2, UQCRH, ELOA, WNT4, CUTA, ENSG00000228917, AC113331.1, ST6GALNAC3, ZNF667-AS1, LINC00466, SLC12A3, SNX20,
AL450426.1, FAM218A, MTUS1, WDR41, U2AF1L4, RPL37A-DT, NPHS1, DHRS4L2, RAB6A, KRT86, ENSG00000236248, WIPF2, H3C6, KLHL42, LEFTY2, CDK15, SMIM3, CFAP99, PRSS21, ENSG00000228354, ZNF672, MMP11, ENSG00000268997, NUDT22, ZNF620,
BLTP3B-DT, ZER1, EPB41L2, MCM8-AS1, TGFBI, ENSG00000240002, PAM, IFITM5, DYNLT5, YY1AP1, LINC02800, ADGRB3, SNHG15, NELL1, ENSG00000281501, AC003087.1, ENSG00000267532, MAPK15, MBD6, ABLIM2, TOGARAM2, DAZAP1, CRLF3, ENSG00000260430, ELAVL1,
SNORD58A, SLC22A13, IL1B, RNU6-94P, SELENOF, HROB, NIFK-AS1, POLR2K, ENSG00000277444, CMKLR2, AC026583.1, TBPL1, TMOD4, SPINT2, MTR, ENSG00000230980, SIM2, HCLS1, SERINC4, MOAP1, MYL5, ZNF564, AF124730.1, ANP32B, CPT1A,
ROSSALIND, SNX1, ZFP90, GMDS, OR4K5, SLC11A1, ENSG00000279900, TSACC, SNX15, RNU6-570P, AL138995.1, PGRMC2, OSBPL8, ENSG00000274269, GOLM2, SOCS4, TOP1MT, XPC, TMEM203, MIR4733, AC108721.1, KIF21A, PFKP, PCDHAC1, MIR4453HG,
DOT1L-AS1, DDX54, AC104564.3, PRMT5, ENSG00000258017, SNORD115-3, POR, LOC124903419, MOCS1, TUBB1, GTPBP2, GLYATL1, VPS4A, HIF1A, RPS17, ENSG00000225969, AP1B1, AC007220.1, SLC2A13, KCNK6, FIG4, SLC49A4, KLRK1-AS1, MCM9, GATA6-AS1,
LINC00327, ZNF436-AS1, ZNHIT6, ENSG00000229409, ENSG00000233270, SERF2, SAMD4B, SMAD5, ZBTB10, ARHGAP11A, LOC105371574, ENSG00000266929, SSBP1, ZNF84, GGCTP1, ANTXR2, ENSG00000230621, PIGO-AS1, EIF3J-DT, MIR889, TRIM17, CD83, ENSG00000258376, AC078909.1, FAHD2A,
CFAP58-DT, ZP3, ACAN, PRKY, NFKBIZ, ENSG00000264431, UMAD1, ENSG00000144455, ZNF491, ZEB2, AL157813.1, SLC4A8-AS1, CPAMD8, CGN, SEPHS1, TCERG1, MGLL, CHRNE, PMS2P4, ENSG00000280222, RPL26P10, POLR3B, ANKHD1-EIF4EBP3, PTRHD1, LCN8,
RNU4-32P, ENSG00000274775, TCEAL3, LINC00305, RECQL, PKD1P6, AP006219.1, C11orf96, ATXN7L2, HRC, ZNF133, AC025280.1, ENSG00000229970, CYFIP2, GBA2, IL23A, SF3B2, ENSG00000232553, RN7SKP85, AL158835.2, RTP5, MEMO1P4, STAR, WNT16, IQGAP3,
SLC6A17, ZRANB2-DT, ELFN1-AS1, SNHG10, ST6GALNAC4, CLYBL, CNOT6L, KLHL32, RBM20, TNFRSF1A, GPN1, ENSG00000233402, TRDN-AS1, DDX19A-DT, ANKRD24, DUSP12, MINCR, RCOR2, MAP4K5, ZNF542P, BUD31, DHRS1, NPAS3, RARS2, BRD4,
ANO6, CZIB-DT, SLTM, AP2A2, ENSG00000244573, AC013565.3, ZNF383, GPHRA, SIRPB1, NFE2L3, ZNF674, NABP2, SELENOP, NCBP3, ENSG00000233018, UPK2, ENSG00000266933, SEC14L1, GREB1L, ENSG00000262879, SPOCD1, ZNF35, LOC124904695, PLAAT3, JAML,
FUCA2, RAP1A, AC012485.1, ADGRE2, PRC1, ENSG00000279257, ENSG00000224988, MACROH2A2, MRPS30-DT, SLC7A4, RCC1L, ACBD3, AL138899.1, WNT7A, CDC42P1, ENSG00000188223, INCA1, C9orf78, CCDC24, ENSG00000264834, LINC01215, MTF2, ENSG00000233858, DUSP11, ENSG00000280161,
EMSY, CPEB1, DLGAP1-AS5, LINC00523, ANAPC16, RAB22A, TNFRSF10A-DT, ZNF823, LRIG2, ALX3, IMPDH1, SLC25A42, ENSG00000273961, MIR6793, AC078802.1, CBX3, VSTM2A, NAMPT, CDC123, FBXL4, BNIP3L, SNORA65, ADA, MYOM3, RN7SL63P,
TEKTIP1, ENSG00000226523, ENSG00000233070, DNAAF4-CCPG1, GID4, TMEM63B, ENSG00000225173, CDC42SE2, USP54, LINC03002, RGL1, EEF1B2P2, CMTR1, ADAM33, ENSG00000204003, LCORL, NCOA7, SPACDR, MSANTD3, ENSG00000279489, AL844908.2, TLX2, ORC5, MOV10, AC109927.2,
AC087289.4, ENSG00000257052, MED15P9, ZNF569, ENSG00000218996, SLC22A7, IFIT2, RNU6-732P, TIPIN, VSTM2L, STUM, AKAP19, APLP2, ENSG00000261045, CLPS, ENSG00000227713, ASIC3, PCYOX1, RNF169, MTHFR, NOP2, STEEP1, AL355472.2, ENSG00000250331, ENSG00000223908,
ZNF337, PPP1R18, AL022313.4, RPL18A, TOMM40L, DMAC2, METTL24, CRHR2, IRF3, AP2M1, RORC, CD34, RNU6-416P, DICER1, PCSK7, LIN52, HTR2A-AS1, UFSP1, CASP10, ANO9, SNORA57, NID1, ENSG00000270332, ACTR1A, MIR6744,
FOXN3-AS1, ENSG00000271727, PRMT6, TINF2, SLC35D4, VIM, SENP8, ENSG00000257657, ZHX3, WASHC2FP, CREBRF, ENSG00000248161, HDHD2, CENPQ, OR1F2P, CREBZF, PDCD10, TRIM33, PHGDH, ZHX1-C8orf76, DNAJC6, AC051619.8, FZD5, H1-2, ZNF362,
AOX2P, BTNL8, GPR84, ENPP4, RNA5SP288, NDUFC1, BTN2A1, TRIM26, ENSG00000226355, HHEX, ATP5IF1, LRRC8C-DT, VIL1, GABRE, ACSL3, RABGGTA, PI4KAP2, TSFM, FGD2, LIN28B, UBE3A, AC011939.2, RN7SL523P, RNFT1-DT, RNU6-678P,
ENSG00000278999, POFUT4, ZNF691, HPDL, LPCAT1, TNS2, ENSG00000272734, DHODH, DHX40, NAT10, SOCS5, ENSG00000265262, ATAD2, PPP1R1A, TMA16, RPS4XP2, AC005625.1, LOC124900399, HOXB3, RSU1, IFITM9P, TMEM68, KLF13, TF, ENSG00000246334,
ENSG00000275834, ENSG00000213033, TPM2, AC007349.4, GLUL, FBXO8, TP53I13, ENSG00000281348, ENSG00000255463, ATP6V0E2, LRRC37B, ENSG00000214265, AC021491.3, MTPAP, TAF1A-AS1, RYK, LRPAP1, ZNF850, SNX25, SNHG33, ADAM19-AS1, CATSPERT, TUBA3FP, TMIE, RPS15AP23,
SLFN12L, CDC50A, PAAF1, S100A15A, HOXA7, LINC02026, GNAI3, SPATA24, SLC6A19, FBXW11, CSHL1, CDK4, ISM2, IFT122, BRD7, ENSG00000265293, LOC100422497, ENSG00000251550, MIR3155A, SSX2IP, PANK3, IQGAP1, SLC45A3, SEC61B, ZNF460-AS1,
ENSG00000273674, BCL7A, ENSG00000223473, PSMD10, LINC00853, SNRNP35, AL034546.1, ENSG00000255330, CAPN14, FGFBP2, TMEM53, Z99572.1, ZNF765, UPK3A, BICD1, GPR55, ZNF740, STOM, PRDM5, LRR1, UBE2V1, TRNT1, TTLL11, DNAJC9, ENSG00000237451,
H2BC5, ZC3HAV1L, CPNE4, HAND1, LMBRD2, MPHOSPH6, PAWRP1, NSUN2, GABBR2, SBK1, DACT3-AS1, C3, USHBP1, SCARF1, HTR2A, THSD4, USP32P1, HMCN2, ANKRD20A3P, TRIM35, ENSG00000259753, ACTR3B, NFIA, NHP2, MCUR1,
CHODL, ATP10D, ASMER1, AL583852.1, NPY, SHISA3, AC023509.3, SLC22A12, ENSG00000235042, PHF23, ZNF320, ZBTB26, ECI2, IGLVIV-65, LOC101926907, TBC1D16, FBXO38, VTN, ATP5F1A, IKZF2, PGD, CAMSAP3, XPO4, SMIM20, EXOSC8,
RFC2, ENSG00000279930, RPL36, ENSG00000273784, SPDL1, FAM161B, ZKSCAN5, IRF2-DT, ENSG00000280003, IFRD1, CA4, LINC03051, ZFPM2, GOLGA7, ENSG00000280817, GPR183, ZNF845, OASL, USP40, ENSG00000237687, ENSG00000280890, AL023881.1, PDGFRB, AL731577.1, C8orf82,
AC027688.1, AKAP17A, ENSG00000267280, STAB2, ATP6V1H, UQCRC2, ACACA, ENSG00000275646, PCNX4-DT, MAPKAPK5-AS1, CALHM4, LINC02674, CCZ1B, TCEA2, LTN1, ARSD, FCHO2, PURA, MAIP1, SERTAD1, FUBP1, TARBP2, VENTX, EGFL7, SNORD107,
DNAJC24, ZNF777, TCP11L1, MEIS2, RNU6-1257P, GOSR1, SLC14A2, ENSG00000214684, ENSG00000259630, ZNF600, AL352984.1, STX5, RTL9, AC005746.3, RNU6-8, PLCZ1, ENSG00000258569, GPR139, A1BG, SNX18, EN2-DT, PCGF3-AS1, AMPD2, ENTR1, PTK2,
CCDC163, PPP2R2A, MTERF1, OGFR-AS1, MAP2, TRMU, MDM2, SPMAP1, NPHP3-AS1, ENSG00000270902, MIR23A, ZPBP, FLAD1, ANKRD10, LOC100420580, AL357054.3, ATP5F1D, MIR3147HG, WFS1, ARRB1, TRIM3, ENSG00000156273, FUT9, LOC105372710, MIR548AQ,
SLC60A2-DT, AC110760.1, FAM222B, C9orf43, RNU6-1238P, SLC4A3, NRDE2, CARMIL1, KIAA0513, ENSG00000229989, AC103952.1, PALLD, TTPAL, TRAJ7, COMMD3-BMI1, ENSG00000255300, GNG5, GRINA, ENSG00000214646, PEX39, CORO1C, MRPS18B, MIR3189, KHK, CR1,
ZCCHC13, UBAC1, FAM3C, CST9, DAAM2-AS1, PUS1, AC013394.1, PNKD, PTGES3L, LINC03050, GPR160, CPSF7, TBC1D3P6, TAF13, ATG5, MMP9, ASRGL1, SERPINB8, ENSG00000234713, ENSG00000280607, TOPBP1, LINC01888, ENSG00000249540, ACAA2P1, AL390719.2,
SEC14L2, BORA, OLFM1, ENSG00000238108, KCTD21, SARNP, LINC02944, ENSG00000197099, ZFR, CCDC85A, ENSG00000230647, FBXO2, MRGPRF, AC007333.1, APBA1, ARMCX4, AC022382.1, RRBP1, ENSG00000253394, TEX30, GPR137B, ENSG00000282728, ENSG00000237945, SPATA4, DUSP15,
KNDC1, MIR3154, UBAP1L, EIF4E2, ENSG00000262730, COX15, FRG1-DT, ENSG00000232044, GIP, AL133342.1, ENSG00000222448, HSPB6, LYPLAL1, AC118754.2, Z99716.1, DLGAP2, RNU6-540P, DHRS7B, AL445193.2, RNA5SP184, LINC01124, ENSG00000233236, AC117386.2, LIPE, SFSWAP,
PRELID2, RBL2, PLCL1, ENSG00000267245, CTSL3P, CCN4, IGLV3-22, SLC7A1, BTRC, BHLHE41, NPTX2, RNA5SP324, DZANK1, RN7SL804P, ENSG00000255679, ENSG00000228340, ZC3H11D, ACOX1, ZNF276, EDC3, AC073342.2, QTMAN, SBNO2, CA9, LINC02217,
ZNF311, AL080276.2, ITGAE, ICE2, PNN-AS1, SEMA3C, COL9A3, ACOT9, DPP7, TERF2, TUBGCP6, GRID1, CC2D2B, CFI, TEAD3, LARGE1-AS1, AC087500.2, PISD, CDHR3, ZGRF1, ADGRG6, NF1, FHIP1A, HOXD4, SRRM5,
HS3ST2, SLC25A10, GSDMC, RPS28, ENSG00000251461, GH2, ATP6V1B2, TMEM165, MACC1-OT1, UQCC1, GTF2IRD1P1, TAS2R62P, PLB1, ENSG00000196741, PEX6, DUTP3, LRRC73, MSRB2, ARSG, MIR4522, SLC46A3, DCAF8, TNFRSF1B, TTC38, TSTD1,
RGS7, IGF1, AL358472.4, PGF, NELFE, AC006058.1, ELMO2, PNKP, ENSG00000280154, SNORA20, ENSG00000269476, AC009951.5, ARHGAP45, LOC100421646, ENSG00000200084, SERPINF1, CFLAR-AS1, LOC124900265, LINC02777, PCDH17, CALU, EDRF1, TAF1A, TESC, ADRA2A,
HSPB3, PIK3C2B, DOP1A, ZNF256, GRM1, AL360182.2, ENSG00000276958, LINC02090, BICRAL, CDKN2B-AS1, LMTK3, MSX1, NCOR2, ENSG00000262481, CDKN1A, NRBF2, LOC105375759, LGALS12, AL161772.1, MCF2, ENSG00000248092, PRKAG2-AS2, EXOC3L4, RN7SL236P, ARHGAP29,
KIFBP, ENSG00000253415, TCAF1, RHOBTB1, ENSG00000231743, LPIN2, LRBA, PER3, PEX3, VSX1, COMTD1, PXDN, C1QTNF9B, Z83851.1, LOC100132078, ENSG00000276528, ERBIN, IGLV3-21, AL160291.1, HR, ENSG00000236617, ENSG00000229407, SPDYC, C1orf35, ENSG00000259409,
CDCA5, CSNK1G2, WWP1, LY75-CD302, CEP152, SNCA-AS1, LIPG, EEF1AKMT2, LRP2BP, SLC6A17-AS1, ARL14EP, HCG9, IGHV6-1, CCT6P3, ENSG00000267166, LRRIQ3, SNORD58B, ENSG00000233716, ENSG00000276805, ALKBH6, ENSG00000267265, LINC00868, KIF20B, SCN1B, AC068389.2,
RPPH1, AL512506.1, NBEA, BTBD6, AC006538.1, TUBA1B, SLC38A2, ENSG00000260924, PARP4, FN1, PLAC8, ENSG00000255257, THAP7, LDC1P, ENSG00000214796, EGFL8, CCDC152, IMPA2, NAB2, TANAR, ENSG00000226819, ENSG00000268173, SERINC1, AC009654.1, TAPT1-AS1,
RBBP9, SLC67A1, BPTF, MAU2, RNU6-1131P, ARLN, CYRIB, KCNJ2, IRX5, AC021242.3, UBN1, ENSG00000215105, ALK, PRDX6, CTSO, ENSG00000251569, NOTUM, ENSG00000248503, KLHL13, LINC02225, ENSG00000257808, INSYN2A, ENSG00000280014, OSBPL10-AS1, AC010451.3,
TFB1M, ENSG00000131152, ATP5PFP2, ENSG00000219926, LINC02288, UNCX, ENSG00000278863, AC008764.6, CHCHD2P1, C20orf96, ALKBH2, CBFA2T2, ENSG00000260420, C8orf48, HSD3B2, MZB1, NOP53, DVL3, LOC400026, PBX2, AC104785.1, MIR6735, TTC39A, LINC01426, ZNF558,
C10orf88, KCTD18, AC132872.1, CYMP, ENSG00000277830, TYRO3, RN7SKP4, POLR2J, LOC105379311, RN7SL519P, MTCO1P39, ENSG00000257379, CSNK1E, COQ6, RNU1-151P, ENSG00000216621, DRG1, MIR4526, FXYD3, ADGRL1-AS1, ZNF639, TEX14, ZBED6, RN7SL525P, ENSG00000228007,
RNU6-859P, AC007495.1, APBB1, GSX2, CHTF18, TSPAN31, SYT10, SPON1, CD47, TUBA4B, ENSG00000256514, SPINK2, GRP, ENSG00000249069, DDX59-AS1, TBXT, SERTAD3-AS1, FBXW2, UBQLN1, RPL26L1, GPATCH11, CCDC86, ENSG00000279320, AC087854.1, PNPLA7,
ENSG00000279879, NIFK, LOC102723831, SPOPL, AC068389.1, UBE3B, ZYG11B, ENSG00000252473, RNU1-38P, ADAMTS7, HMGN1, NOPCHAP1, SEMA3F, SENP1, SEC11A, PPARG, ANKRD7, ENSG00000268083, EPM2AIP1, PLSCR3, VIPAS39, PHC3, SMC6, MADD, ZCCHC14,
CA8, INPP1, RNA5SP149, RNF115, LINC02175, FBLL1, APOBEC3F, RPL18, MSL1, POLR2H, DHX9, LINC01870, NUDT4, PNMA6E, RPGRIP1L, CRACR2B, TRBV23-1, ENSG00000226445, APOBEC3C, USP35, LOC124903956, MLF2, PYCR2, AP003486.1, LOC100420205,
HEBP2, QPRT, KCNJ14, ELMOD1, RPS6KA1, APOL3, UQCRB-AS1, SSR1, WWTR1, JMJD4, PPP6R3, PGLYRP1, SRP14P3, TRAV22, ENSG00000251162, SMPD2, HMGB1, S100A8, BRINP3, UBE2J1, RPL17P29, HOXA5, FAM81A, LOC102724323, INGX,
INSR, USP37, DNAJC14, WIPF1, RSPH1, CBR3-AS1, AC009093.4, EIF6, AL590133.1, LOC105371296, MCF2L, NKIRAS2, IL13RA1, PLSCR2, DOC2A, SFI1, SNHG19, ENSG00000260778, DDX28, IDH3A, GM2AP2, NFATC2, AGR3, TBC1D9B, PPEF2,
LCA5, C11orf98, ENSG00000231770, AL031670.1, ABCG2, AL049612.1, ENSG00000225165, RDH11, AC021678.2, TFEB, ENSG00000230530, AC018761.4, AP004609.3, AC108142.1, TRIM36, LINC01736, LNCMB2, LINC03065, ENSG00000239332, FEM1B, ENSG00000259316, ENSG00000214455, AC004231.3, NAXD, IQCF1,
ENSG00000226243, ENSG00000237940, EPN1, TXNDC5, ASH2L, AL583859.1, H3P9, PEG10, MRPS31P5, ENSG00000234814, VGLL4, ENSG00000224886, PPIL3, BABAM1, SNHG7, AL135818.2, ENSG00000268266, SPNS3, FOSB, EAF1, PFAS, FOLR2, ZNF717, ERAP1, THAP10,
LRRC52-AS1, EIF3A, ENSG00000225640, AGA, ENSG00000232118, AC013248.1, HMGN2, IQCH, CREG2, ENSG00000203435, GUCD1, IL18, ELP1, TMEM131, ENSG00000279166, ETNPPL, DHRS11, CGB5, ENSG00000270562, ZC4H2, ENSG00000248772, ENSG00000275294, ZNF726, ENSG00000260735, BRME1,
LOC107985789, ENSG00000248275, SNORD18C, TMEM94, INAVA, TMEM208, METTL18, ENSG00000268790, PPP2R5CP, RN7SL390P, TTC5, TENM3, ZNF286A, PRSS35, LUCAT1, PRKCI, ENSG00000270977, ENSG00000254067, AC026765.2, ENSG00000238048, AL390066.1, ZNF394, PLA2G4E-AS1, NR1H3, MRC2,
TLE1-DT, ENSG00000226822, C10orf90, SIRT6, GNAZ, ENSG00000279422, TMEM26, DNM1P46, CHMP4A, SLAIN1, PTPRCAP, MSH3, ACADM, Metazoa_SRP, DMC1, MIR148B, THBS3-AS1, ADGRG3, RPL13AP3, PPP2R5D, ZNF345, RNU6-1223P, POM121L13P, ZNF267, LINC01144,
DYNC1H1, SPACA9, AC023790.2, ODAD3, RNF213-AS1, LOC105370777, VENTXP2, PCNX1, LRFN2, KHDRBS2, TPST2, TMEM145, C8G, ENSG00000258728, DIXDC1, TSKU-AS1, ENSG00000255397, AC011611.2, MIR891A, AC016737.2, HSPB1, ENSG00000270177, ENSG00000103472, MIR1231, ONECUT1,
RN7SL321P, HNRNPD, PCGF5, CTNNA2, HMGA2, ENSG00000279579, BLOC1S3, CDK10, ENSG00000204072, GSAP, ENSG00000279824, NEIL3, ENSG00000234502, ACP1, RNF227, TTC8, ACYP2, LINC02552, AIPL1, RPS7, PARG, ENSG00000283620, RABL3, ENSG00000254779, KBTBD2,
IGLV7-46, AC074327.1, CHST2, SCAPER, GAS1, ATP2B4, AC008799.2, E2F4, ARV1, FMN1, MTCO2P33, DKK3, HBA1, RN7SL443P, ZNF790-AS1, TMEM63C, ZNF875, SDHB, DCP2, ZNF271P, RPE, SPECC1L, SPATA6, ENSG00000186543, MYO18B,
AC009403.2, SERAC1, SNRPD3, UBXN10-AS1, PITPNA-AS1, AC073314.1, DRD2, NDUFAF5, SNORA16A, TMEM156, SLC25A26, DDR1, ENSG00000216475, TSSC4, PPP3CB-AS1, TAP2, DGKG, BCL7C, SP2, LOC124900521, SAYSD1, ENSG00000267570, SYNM, LINC02851, HGH1,
MRPL58, ITFG2-AS1, AC010319.3, FOXD1, RN7SL798P, AC108134.3, PUS10, ENSG00000267583, LINC00601, C10orf95-AS1, SLC4A1, ENSG00000235549, MISO1, TAGLN, SEMA4F, LINC01315, SNORA70G, CYTL1, GSKIP, AC087399.1, MTF1, PCMT1, ARHGAP44, LRTM2, SSX7,
ENSG00000226781, ENSG00000224727, VAV3, TPR, CHST13, P2RX5, NOXO1, CNGA4, FAM21EP, RALB, ENSG00000244361, SHB, ENSG00000282836, ERV3-1, AC104411.1, ENOSF1, TUBAP10, ENSG00000230955, AL157832.2, RGS4, ENSG00000233511, RPS10P30, TMBIM6, ENSG00000272710, TMEM116,
NQO1-DT, FLT1, WARS2-AS1, ARL2BP, AL035701.1, LSM14B, AP001372.3, MAP3K2-DT, ENSG00000242849, ITM2A, ENSG00000238123, FAM234B, ZNF780B, UNKL-AS1, SPNS1, AC074032.1, LINC02608, UIMC1, ACSM3, KCNH2, MGAT5, MPV17L2, ENSG00000223653, SYPL1, ENSG00000255533,
CASTOR3P, GUSBP1, CASP2, UBXN4, SEPTIN3, INTS8, LINC02274, AC233976.1, FUBP3, ENSG00000196826, GIN1, TMEM38A, CHP2, ENSG00000228175, TIMM8A, BMP6, LCN15, GRM4, LOC101929372, CARD16, ENSG00000226986, ST3GAL2, XKR4, ENSG00000250322, WDR55,
AC004241.3, ZNF252P-AS1, MMP19, RBMS3-AS3, ENSG00000262810, MIR431, RNF25, PRELID3BP5, CABP1, POLR2J4, SCARB2, SERTM2, ENSG00000259238, AC009831.1, AC020765.2, MIR3611, CLDN23, MPC1, CEP120, OR2AQ1P, CLUH, SLC4A5, CT62, ENSG00000280173, PFDN4P1,
LOC105379327, ESCO2, SLC7A6, RPS16P2, MTMR9LP, FOXF2-DT, PTRH1, ENSG00000179141, ENSG00000232894, GADD45G, LOXL2, IGSF10, CXCL8, CPLX3, RAB18, YPEL2, RTBDN-AS1, KASH5, ENSG00000223920, POC1A, RNF5, ENSG00000213783, CD164L2, SAMD14, VAT1L,
SAPCD2, PTPN21, SREBF1, CHD8, AC133550.3, AC096536.2, RAB2A, ACP6, SNORA38, TOR3A, SLC38A7, ENSG00000249738, MT-TW, CIT, PPP1R14B-AS1, BSDC1, FCRLB, RPS12P28, RRAGD, DNAJB5-DT, RREB1, ENSG00000256591, CIAO2B, FAM89A, ENSG00000255872,
ING3, BMPR1B, CLP1, SPSB1, LINC01504, KAT6B, AKAP13, RAB3IP, AC124254.2, COX7A2L, LINC00689, AKAIN1, MIR4739, ZNF721, ENSG00000235214, LOC124902013, TIGD2, RAB7B, CUEDC1, RPS2P29, SYNGR4, DOK5, LOC128071543, LOC101929698, ENSG00000233396,
ENSG00000279935, UBE2W, MIR6821, IQCF2, NUCB1, RUNDC3A, MAEA, RAB5IF, MIR8077, NSD3, C6orf136, DUSP23, KLK15, TRPM2, IFFO1, ERF, NALCN-AS1, RNA5SP190, RN7SL75P, UBE2T, MIR4435-2HG, CCDC77, FAM20B, ZNF528, AC105020.6,
DLAT, MIR4482, NUP50, ENSG00000251450, SPAG5, ENSG00000245468, H4C12, PIK3R2, UNKL, ZNF461, PRIM1, DNAJC2, P4HA3, RN7SL79P, MPP1, ENSG00000228111, TRAPPC2B, IFT70A, RAB31, ENSG00000214999, TRABD, EIF1AD, ENSG00000217159, KCTD15, PINX1,
UPP2, SCAND1, NCKIPSD, PRDM8, BAALC, ENSG00000232057, DBT, CALB1, DHPS, HSPA8, GRAMD1A, ENSG00000226472, CENPI, PITHD1, GLYATL1-AS1, MIR3132, RPS6, COL4A2, MANSC1, AC115618.1, IL20RB, RNA5SP280, SFT2D1, AC011468.5, SNORD114-3,
HLA-A, F8, DAPK3, TIGD6, EXO5, AC020913.3, CCNB1, ENSG00000262651, TUBGCP3, STX10, MAP3K3, LRRC36, FUT6, AC007993.2, BAIAP2, ENSG00000215464, ABHD14A, TMEM200C, LOC124904613, NDST1, TMEM254, AL049780.2, ADAMTSL1, PELATON, ENSG00000132832,
TARS2, IRAK1BP1, ZNF483, AC004494.1, TFRC, AL139142.1, EBP, AFG1L, ENSG00000267005, MIR6718, Vault-3, AC008895.1, NUP62, HYAL3, SLMAP, SGO1, GNG12, LINC02730, RGS11, GRWD1, KMT5C, UQCC5, LINC01134, ENSG00000224129, SCD,
RN7SKP46, LPGAT1, POLK, MUC4, ZNF226, GTF3C1, MBD4, ADCY1, PLEKHA3, FBXW4, RTL5, EIF4E, MICAL3, OSBPL1A, NCR1, ENSG00000259162, AL669970.2, PIGK, SMIM30, AKR1D1, CASP7, RNU4ATAC, AC024651.2, HSD11B1L, ENSG00000275130,
IGLVIV-53, KLK10, PSRC1, STIM1, NCDN, RNU6-973P, ENSG00000273062, ENSG00000232208, MTHFD1, RNA5SP136, PRKRA, GLCCI1, DMAP1, AL009181.1, CD244, TOLLIP-DT, PLAGL1, MIR3138, ENSG00000229204, RNA5SP530, MAN2B2, AC055716.3, NRIP2, GTF2F2, DPY19L2P4,
ILRUN, CMTM2, SPATA2L, ENSG00000249741, AL359921.2, SCGN, ANKRD33BP1, B3GALT6, ARHGAP42-AS1, OTULINL, GNG11, RNU6-950P, SPTLC1, AL391422.2, AC020908.3, TUBA4A, ZBTB7B, GFOD3P, ANKRD63, ROBO2, C14orf93, ZNF106, IRAK2, ENSG00000241286, RPL23AP21,
ENSG00000274892, ENSG00000252139, GRK2, SSH2, FAM149B1, RPL36A, CORO7, TMEM87B, ENSG00000269307, ENSG00000267228, SNRNP200, RAF1, LINC02593, TRANK1, ENSG00000253258, DTX3L, ENSG00000231920, BNIP2, DDX11L5, ATG4D, ZNF518B, MAGIX, TOP1, AC009487.1, ENSG00000279430
